Organism: Homo sapiens
Source: miEAA, GO Annotations indirect mature

microRNAs (62):
- hsa-miR-199a-3p
- hsa-miR-595
- hsa-miR-520g-3p
- hsa-miR-221-3p
- hsa-miR-5580-5p
- hsa-miR-3913-3p
- hsa-miR-603
- hsa-miR-449b-5p
- hsa-miR-4795-5p
- hsa-miR-199b-3p
- hsa-miR-548ao-3p
- hsa-miR-526b-3p
- hsa-miR-571
- hsa-miR-562
- hsa-miR-106a-5p
- hsa-miR-20a-5p
- hsa-miR-106b-5p
- hsa-miR-6735-3p
- hsa-miR-449a
- hsa-miR-3692-5p
- hsa-miR-5089-3p
- hsa-miR-519d-3p
- hsa-miR-219a-1-3p
- hsa-miR-335-5p
- hsa-miR-6077
- hsa-miR-508-5p
- hsa-miR-20b-5p
- hsa-miR-142-3p
- hsa-miR-3616-5p
- hsa-miR-4517
- hsa-miR-3176
- hsa-miR-4682
- hsa-miR-519a-3p
- hsa-miR-520h
- hsa-miR-34c-5p
- hsa-miR-519c-3p
- hsa-miR-4426
- hsa-miR-7-5p
- hsa-miR-17-5p
- hsa-miR-3190-5p
- hsa-miR-93-5p
- hsa-miR-3190-3p
- hsa-miR-548v
- hsa-miR-187-5p
- hsa-miR-34a-5p
- hsa-miR-222-3p
- hsa-miR-3129-5p
- hsa-miR-548au-3p
- hsa-miR-3922-3p
- hsa-miR-519b-3p
- hsa-miR-4647
- hsa-miR-143-5p
- hsa-miR-3152-3p
- hsa-miR-1283
- hsa-miR-4662b
- hsa-miR-3646
- hsa-miR-888-3p
- hsa-miR-26b-5p
- hsa-miR-4255
- hsa-miR-4738-3p
- hsa-miR-573
- hsa-miR-4668-5p

microRNA set: protein deadenylylation (GO:0044602)
